GO term: negative regulation of ethylene biosynthetic process
Species: Arabidopsis thaliana
Database: Gene Ontology annotations
Description: Any process that stops, prevents, or reduces the frequency, rate or extent of an ethylene biosynthetic process.
Identifier: GO:0010366
Parent terms: is a regulation of ethylene biosynthetic process; is a negative regulation of olefin biosynthetic process
Regulates: negatively regulates ethylene biosynthetic process
Aspect: biological process
Evidence codes: IMP mutant phenotype

Genes annotated directly (4):
- AT1G80360 (Pyridoxal phosphate (PLP)-dependent transferases superfamily protein): acts upstream of or within, IMP PMID:23377040
- NEK5 (Serine/Threonine kinase catalytic domain protein): involved in, IMP PMID:21801253
- TPST (tyrosylprotein sulfotransferase): acts upstream of or within, IMP PMID:25908239
- XBAT32 (uncharacterized protein): involved in, IMP PMID:20511490
